Disease: pellagra
Species: Rattus norvegicus
Database: Alliance of Genome Resources disease annotations
Description: A nutritional deficiency disease that is characterized by deficiency of niacin (vitamin B3), has symptom gastrointestinal disturbance, anorexia, diarrhea, dementia, hallucinations, depression, psychosis, and/or non-specific skin changes, and has material basis in deficiency of niacin, often from inadequate diet, malabsorption, or medication side effects.
Identifier: DOID:8457
Synonyms: niacin deficiency; niacin-tryptophan deficiency; Pellagras
Parent terms: is a Vitamin B Deficiency
Evidence codes: IEA electronic annotation

Associated genes (1):
- Qprt (quinolinate phosphoribosyltransferase): implicated via orthology, IEA based on Qprt (Mmu)
